GO term: rRNA (pseudouridine) methyltransferase activity
Species: Dictyostelium discoideum
Database: Gene Ontology annotations
Description: Catalysis of the transfer of a methyl group from S-adenosyl-L-methionine to a pseudouridine residue in an rRNA molecule.
Identifier: GO:0070037
Parent terms: is a rRNA methyltransferase activity
Aspect: molecular function
Evidence codes: IBA biological aspect of ancestor; IEA electronic annotation

Genes annotated directly (1):
- emg1 (hypothetical protein): enables, IEA; IBA
